developmental and epileptic encephalopathy 65
Xenopus laevis, Alliance of Genome Resources disease annotations

A developmental and epileptic encephalopathy characterized by onset in the first months to years of life of various types of intractable seizures, severe to profound psychomotor developmental delay, and mild facial dysmorphism that has material basis in heterozygous mutation in the CYFIP2 gene on chromosome 5q33.

Identifier: DOID:0080430
Synonyms: CYFIP2-related condition; CYFIP2-RELATED NEURODEVELOPMENTAL DISORDER; DEE65; early infantile epileptic encephalopathy 65; EIEE65
Parent terms: is a early infantile epileptic encephalopathy; is a autosomal dominant disease; is a developmental and epileptic encephalopathy
Evidence codes: IEA electronic annotation

Associated genes (1):
- cyfip2.S (cytoplasmic FMR1 interacting protein 2 S homeolog): implicated via orthology, IEA based on CYFIP2 (Hsa)
